Gene list: Chronic Left-Sided Ulcerative Colitis
Species: Homo sapiens
Database: Harmonizome dataset DisGeNET Gene-Disease Associations
Link: https://www.disgenet.org/browser/0/1/0/C0375359
Set type: disease
Association: gene-disease associations curated from genetic association studies
Measurement: genetic association by data aggregation from genome-wide association and other genetic association studies

Genes (12):
- ADRB2 (adrenoceptor beta 2)
- CCL20 (C-C motif chemokine ligand 20)
- COL18A1 (collagen type XVIII alpha 1 chain)
- FAS (Fas cell surface death receptor)
- FASLG (Fas ligand)
- ICAM1 (intercellular adhesion molecule 1)
- IL1B (interleukin 1 beta)
- MMP1 (matrix metallopeptidase 1)
- MUC2 (mucin 2, oligomeric mucus/gel-forming)
- PTGS1 (prostaglandin-endoperoxide synthase 1)
- PTGS2 (prostaglandin-endoperoxide synthase 2)
- TNF (tumor necrosis factor)
